REEP4
Homo sapiens, miEAA, NPInter mature

microRNAs (35):
hsa-miR-508-3p hsa-miR-214-3p hsa-miR-373-3p hsa-miR-101-3p hsa-miR-616-3p hsa-miR-211-5p hsa-miR-455-3p hsa-miR-1911-3p hsa-miR-192-3p hsa-miR-1323 hsa-miR-873-5p hsa-miR-374a-3p hsa-miR-548k hsa-miR-548m hsa-miR-150-3p hsa-miR-215-5p hsa-miR-1297 hsa-miR-3142 hsa-miR-488-3p hsa-miR-4465 hsa-miR-26b-3p hsa-miR-3179 hsa-miR-1252-5p hsa-miR-26a-2-3p hsa-miR-761
hsa-miR-223-3p hsa-miR-615-3p hsa-miR-1197 hsa-miR-204-5p hsa-miR-193b-3p hsa-miR-4270 hsa-miR-4269 hsa-miR-548o-3p hsa-miR-570-3p hsa-miR-3154
